Organism: Homo sapiens
Source: Enrichr library Rummagene signatures
Set type: gene sets mined from supplementary tables of open-access papers
Resource: https://rummagene.com/

Labelled up (280):
BMF, CDC42EP1, LFNG, ENTPD8, FDFT1, GLDC, SH3PXD2A, UGT1A9, DAB2IP, HIP1, BHLHE40, CTSK, SDC1, PTK6, CTSO, TAGLN2, GOLM1, UCP2, AKR1C1, HDAC9, ABCC3, EEF1A2, ANGPTL4, DDIT4, SFRP4,
RARG, PLA2G2A, MYH14, PDLIM3, ADGRF5, FAM171A1, CPNE2, ELF3, ESRRG, ISLR2, ANXA2P2, SPTSSB, SDC4, NGEF, HHIP, KIF12, VWA1, PPP2CB, VWDE, ZNF107, ZNF91, ALPK2, VCAN, ADD2, CTSB,
WNK2, B3GNT6, TMEM45B, PSG7, AKR1C4, PDZK1IP1, PCDHB8, ZNF608, ELAPOR2, CDH1, C3, HJURP, RGS1, SCAMP5, TGM2, AMPD3, PCDHB3, HPR, AEBP1, HP, PLPP2, PROM1, KRT10, BBOX1, ISG15,
MMP11, ROPN1B, ADGRF1, SLC14A1, PGAP6, NFIX, S100A10, LDHA, PCDHB13, PFKL, UGT1A10, PIGR, NEFH, RUNX1, DNAH11, MDFI, SOD3, MAPK13, CDCP1, OAS2, ERG, TLE1, CASP2, PSG9, ADPRH,
TNFRSF12A, CEACAM1, NUDT10, OLFM4, CHI3L1, AKR1C3, PLA1A, CELSR3, MLF1, KCNJ15, ITM2A, GUCY1B1, UGT1A7, PSG1, GSR, COL9A2, ATP8A2, DPYD, SPP1, ADGRG1, RGS13, RGS17, WWP2, POF1B, LAMP5,
NAT1, SLC7A5, COL2A1, PCDHB16, CSGALNACT1, SOX9, NTNG1, CREB5, ROPN1, PCDHB7, ANXA1, FN1, CUX2, ATP11A, CIART, SYT13, AGR3, LAMA3, GREM1, TMEM26, VSTM2L, LAMC2, STEAP4, VDR, ANXA2,
NOL4, CEACAM5, RIMS2, GUCY1A1, NUDT11, EML6, NEK6, FAM149A, PLEKHG1, PSG6, SERPINA3, IMPDH1, OAS3, MIDN, PSG3, ADM, VSTM2A, ANKRD29, SEPTIN9, CACNB4, ZNF208, COL5A2, LIMK1, SORL1, PPARG,
ZNF99, COMP, GNA15, AKR1C2, KRT19, ITGA11, RRM2, FRK, LRP1, GGH, IDH1, GPRC5A, HFM1, ATP6V0D1, CPPED1, NDRG1, GBP1, SLC10A7, STON1-GTF2A1L, NAT2, APOD, GULP1, MMP15, NDRG4, MMP9,
POU2AF1, GRM7, BNIP3L, GP2, CRIP2, LCN2, PGC, DTNA, KRT80, KLF5, PPFIA4, CCL28, ZNF395, CDKN2A, ISLR, DMKN, MDK, TTYH3, PSG8, TNFRSF21, QPCT, STON1, UGT1A8, CXCL14, SLITRK4,
MYBL2, PFKFB3, GPC1, PCDHB5, JCHAIN, E2F4, SLC5A1, F3, CEACAM7, IL17RD, GBP2, DIAPH3, ANK1, CKAP2, ZNF729, EPPK1, PSG4, IYD, ITPR1, LRRC31, CLDN1, MMP14, SYT7, SFXN5, GJB2,
KCNK3, PCDHB6, SERPINA1, MUC1, NCALD, BACE2, LTF, LYZ, PPP1R1B, GBP3, ARHGEF3, HGF, DNAH3, GALNT12, RNF144B, CDH3, ZC4H2, AGRN, CA1, PLAT, LAMA1, PRKG2, CALML5, THBS2, CEACAM6,
SCN2A, KCNG3, ENPP5, KL, CLSTN2

Gene set: PMC10130690-mmc3.xlsx-S6A Up mPCa Vs PCa-The Up-Regulated Genes In Metastasis Group Compared To Primary Group
Study: PMC10130690
